# REACTOME_POSITIVE_REGULATION_OF_CDH1_GENE_TRANSCRIPTION

Organism: Homo sapiens
Source: MSigDB 2026.2.Hs, Reactome pathways

Positive Regulation of CDH1 Gene Transcription

Members (12):
ZEB2 CDH1 SP1 KLF4 TFAP2A RB1 KLF9 FOXP2 FOXA2 FOXJ2 ARID1A STRAP

Exact source: R-HSA-9764790
